Organism: Homo sapiens
Source: Harmonizome dataset GeneRIF Biological Term Annotations
Set type: biological term
Association: gene-biological term associations from literature-supported statements describing functions of genes
Measurement: association by literature curation

Genes (44):
- ABCC8 (ATP binding cassette subfamily C member 8)
- ACKR1 (atypical chemokine receptor 1 (Duffy blood group))
- ALCAM (activated leukocyte cell adhesion molecule)
- APOE (apolipoprotein E)
- APP (amyloid beta precursor protein)
- BEST1 (bestrophin 1)
- C4A (complement C4A (Chido/Rodgers blood group))
- CHRNA4 (cholinergic receptor nicotinic alpha 4 subunit)
- COMT (catechol-O-methyltransferase)
- CRYAB (crystallin alpha B)
- EBI3 (Epstein-Barr virus induced 3)
- EGFR (epidermal growth factor receptor)
- EIF2S1 (eukaryotic translation initiation factor 2 subunit alpha)
- F11 (coagulation factor XI)
- F13A1 (coagulation factor XIII A chain)
- F13B (coagulation factor XIII B chain)
- F9 (coagulation factor IX)
- G6PD (glucose-6-phosphate dehydrogenase)
- GATA3 (GATA binding protein 3)
- GLI1 (GLI family zinc finger 1)
- GPR33 (G protein-coupled receptor 33)
- HIF1A (hypoxia inducible factor 1 subunit alpha)
- IL27 (interleukin 27)
- IL4R (interleukin 4 receptor)
- IL6 (interleukin 6)
- MAD2L2 (mitotic arrest deficient 2 like 2)
- MC1R (melanocortin 1 receptor)
- MS4A2 (membrane spanning 4-domains A2)
- POLH (DNA polymerase eta)
- POLI (DNA polymerase iota)
- POLN (DNA polymerase nu)
- POLQ (DNA polymerase theta)
- PON1 (paraoxonase 1)
- RANBP2 (RAN binding protein 2)
- REV1 (REV1 DNA directed polymerase)
- RUNX1 (RUNX family transcription factor 1)
- RUNX1T1 (RUNX1 partner transcriptional co-repressor 1)
- SLC6A4 (solute carrier family 6 member 4)
- TLR2 (toll like receptor 2)
- TLR4 (toll like receptor 4)
- TLR9 (toll like receptor 9)
- VHL (von Hippel-Lindau tumor suppressor)
- WFS1 (wolframin ER transmembrane glycoprotein)
- ZAP70 (zeta chain of T cell receptor associated protein kinase 70)

Gene list: past
